transmedullary neuron TmR7 P and Y
Drosophila melanogaster, Alliance of Genome Resources curated wild-type expression

Transmedullary wide-field neuron that arborizes in medulla layers M3, M7 and M8. It enters the medulla along a specific column and then extending its arborizations to cover two to ten columns. It projects to the lobula (Morante and Desplan, 2008).

Identifier: FBbt:00110130
Synonyms: TmP&Y R7; TmR7 P and Y
Parent terms: is a wide field transmedullary neuron

Genes expressed here (1):
- ey (eyeless): (adult stage, in situ reporter) PMID:18403201
